# PARPBP

Organism: Homo sapiens
Source: miEAA, NPInter precursor

microRNAs (2):
- hsa-mir-196a-2
- hsa-mir-448
